Organism: Danio rerio
Source: Gene Ontology annotations
Aspect: biological process
Evidence codes: IMP mutant phenotype

Genes annotated directly (1):
- spi1b (Spi-1 proto-oncogene b): acts upstream of or within, IMP PMID:15621533

GO term: negative regulation of erythrocyte differentiation
Any process that stops, prevents, or reduces the frequency, rate or extent of erythrocyte differentiation.
Identifier: GO:0045647
Synonyms: down regulation of erythrocyte differentiation; down-regulation of erythrocyte differentiation; downregulation of erythrocyte differentiation; negative regulation of RBC differentiation; negative regulation of red blood cell differentiation
Parent terms: is a negative regulation of myeloid cell differentiation; is a regulation of erythrocyte differentiation
Regulates: negatively regulates erythrocyte differentiation
